Gene set: sphingosine-1-phosphate phosphatase activity
Species: Homo sapiens
Database: Harmonizome dataset GO Molecular Function Annotations 2023
Description: Catalysis of the reaction: sphingosine 1-phosphate + H2O = sphingosine + phosphate. (Gene Ontology, GO_0042392)
Link: http://amigo.geneontology.org/amigo/term/GO:0042392
Set type: molecular function
Association: gene-molecular function associations from curated gene annotations
Measurement: association by literature curation

Genes (7):
- PLPP2 (phospholipid phosphatase 2)
- SGPP1 (sphingosine-1-phosphate phosphatase 1)
- PLPP1 (phospholipid phosphatase 1)
- PLPP7 (phospholipid phosphatase 7 (inactive))
- PLPP3 (phospholipid phosphatase 3)
- PLPP6 (phospholipid phosphatase 6)
- SGPP2 (sphingosine-1-phosphate phosphatase 2)
